receptor tyrosine kinase binding (GO:0030971)
Rattus norvegicus, miEAA, GO Annotations indirect mature

microRNAs (10):
- rno-miR-1-3p
- rno-miR-132-3p
- rno-miR-181a-5p
- rno-miR-21-5p
- rno-miR-212-3p
- rno-miR-30a-5p
- rno-miR-30b-5p
- rno-miR-30c-5p
- rno-miR-335
- rno-miR-34a-5p
